Organism: Drosophila melanogaster
Source: FlyBase phenotype annotations (phenotypic class, or the anatomical structure affected)

Genes whose perturbation gives this phenotype (3):
- cv-c (crossveinless c): cv-c<7> PMID:16831830
- rho (rhomboid): rho<PΔ5> PMID:16831830
- shg (shotgun): shg<2> PMID:16831830

Phenotype: embryonic trachea
